Organism: Bos taurus
Source: Gene Ontology annotations
Aspect: biological process
Evidence codes: IEA electronic annotation

Genes annotated directly (1):
- HOXA1 (homeobox A1): involved in, IEA

GO term: semicircular canal formation
The developmental process pertaining to the initial formation of the semicircular canal from the otic vesicle. This process begins with the regionalization of the vesicle that specifies the area where the vesicles will form and continues through the process of fusion which forms the initial tubes.
Identifier: GO:0060876
Parent terms: is a tube formation; part of semicircular canal morphogenesis
